decreased RNA level during nitrogen starvation
Schizosaccharomyces pombe, PomBase single-locus phenotype annotations

A cell phenotype in which the amount of RNA measured in a cell when the cell is subject to nitrogen starvation is lower than normal. Total RNA or a specific RNA may be affected.

Identifier: FYPO:0001152
Synonyms: decreased RNA level during nitrogen depletion; decreased RNA level during nitrogen deprivation; decreased transcript level during nitrogen starvation; reduced RNA level during nitrogen starvation
Parent terms: is a decreased RNA level; is a altered level of substance in cell during nitrogen starvation
Child terms with annotated genes: RNA absent from cell during nitrogen starvation (19); decreased RNA level during cellular response to pheromone and nitrogen starvation (1); decreased level of regulation of mitotic cell cycle gene mRNA during nitrogen starvation (1); decreased level of regulation of sexual differentiation gene mRNA during nitrogen starvation (4)

Genes whose perturbation gives this phenotype (50):
- ash2 (Set1C complex and Lid2 complex subunit Ash2-trithorax family): ash2delta (deletion, transcript expression level) PMID:25252312
- atf1 (Atf-CREB family transcription factor Atf1): atf1::ura4 (disruption, transcript expression level) PMID:9135083; atf1delta (deletion, transcript expression level) PMID:11129048; atf1delta (deletion, transcript expression level) PMID:8557039; 1 more
- atg11 (autophagy associated protein kinase regulator Atg11): atg11delta (deletion, transcript expression level) PMID:11270572
- byr1 (MAP kinase kinase Byr1): byr1delta (deletion, transcript expression level) PMID:11554925; byr1delta (deletion, transcript expression level) PMID:8264618
- byr2 (MAP kinase kinase kinase Byr2): byr2delta (deletion, transcript expression level) PMID:11554925; byr2delta (deletion, transcript expression level) PMID:8264618; byr2delta (deletion, transcript expression level) PMID:8196631
- cgs1 (cAMP-dependent protein kinase regulatory subunit Cgs1): cgs1::ura4 (disruption, Null, transcript expression level) PMID:12664134; cgs1delta (deletion, transcript expression level) PMID:11739717; cgs1-1 (unknown, Not assayed or wild type, cell growth assay) PMID:1657594; 1 more
- cgs2 (dual-specifity cAMP/cGMP phosphodiesterase Cgs2): cgs2-p.CRE-mut (nucleotide_mutation, Not assayed or wild type, transcript expression level) PMID:15448137
- fhl1 (DNA-binding forkhead transcription factor for ribosomal proteins Fhl1): fhl1delta (deletion, transcript expression level) PMID:18059475
- fkh2 (DNA-binding forkhead transcription factor Fkh2): fkh2-T314E (amino_acid_mutation, Not assayed or wild type, transcript expression level) PMID:18059475; fkh2-S462E (amino_acid_mutation, Not assayed or wild type, transcript expression level) PMID:18059475; fkh2delta (deletion, transcript expression level) PMID:18059475
- gad8 (serine/threonine protein kinase (AGC family) Gad8): gad8-S546A (amino_acid_mutation, Not assayed or wild type, quantitative PCR) PMID:28041796; gad8delta (deletion, transcript expression level) PMID:18235227; gad8delta (deletion, transcript expression level) PMID:29079657
- gpa1 (G-protein alpha subunit): gpa1delta (deletion, transcript expression level) PMID:8264618; gpa1delta (deletion, transcript expression level) PMID:8196631
- igo1 (serine/threonine protein phosphatase inhibitor Igo1): igo1delta (deletion, transcript expression level) PMID:29079657; igo1-S64A (amino_acid_mutation, Not assayed or wild type, transcript expression level) PMID:29079657
- isp6 (vacuolar serine protease Isp6): isp6delta (deletion, transcript expression level) PMID:16550352
- map1 (DNA-binding transcription factor, MADS-box Map1): map1-mutant (unknown, Not assayed or wild type, transcript expression level) PMID:2792737; map1delta (deletion, transcript expression level) PMID:8668157
- mat2-Pc (silenced P-specific polypeptide Pc): mat2-Pc- (unknown, Not assayed or wild type, transcript expression level) PMID:8196631
- mei4 (DNA-binding forkhead transcription factor, meiotic Mei4): mei4delta (deletion, transcript expression level) PMID:9528784; mei4delta (deletion, transcript expression level) PMID:18059475
- mip1 (WD repeat-containing protein): mip1-15 (partial_amino_acid_deletion, Overexpression, transcript expression level) PMID:10648609
- msa1 (RNA-binding protein Msa1): msa1+ (wild_type, Overexpression, transcript expression level) PMID:15166138
- nam1 (ncRNA): nam1-1 (nucleotide_mutation, Not assayed or wild type, transcript expression level) PMID:28765164
- ndk1 (nucleoside diphosphate kinase Ndk1): ndk1-dn (amino_acid_mutation, Overexpression, transcript expression level) PMID:7499258
- npr2 (Npr2/3 complex subunit Npr2): npr2delta (deletion, reporter gene assay) PMID:23934889
- pac1 (double-strand-specific ribonuclease Pac1): pac1+ (wild_type, Overexpression, transcript expression level) PMID:2840284
- pap1 (DNA-binding transcription factor, oxidative stress-responsive Pap1/Caf3): pap1delta (deletion, quantitative PCR) PMID:19940942; pap1delta (deletion, transcript expression level) PMID:20204527; pap1delta (deletion, quantitative PCR) PMID:17725619; 1 more
- par1 (serine/threonine protein phosphatase PP2A regulatory subunit B-56 Par1): par1delta (deletion, transcript expression level) PMID:32361273
- pat1 (serine/threonine protein kinase Ran1/Pat1): pat1-114 (amino_acid_mutation, Not assayed or wild type, transcript expression level) PMID:22144909
- pcr1 (DNA-binding transcription factor Pcr1): pcr1delta (deletion, transcript expression level) PMID:8552099; pcr1delta (deletion, transcript expression level) PMID:15448137
- ppb1 (calcium-dependent serine/threonine protein phosphatase calcineurin catalytic subunit Ppb1): ppb1delta (deletion, transcript expression level) PMID:7559598
- ppk18 (serine/threonine protein kinase Ppk18): ppk18delta (deletion, transcript expression level) PMID:29079657
- prr1 (stress-responsive DNA-binding transcription factor Prr1): prr1::ura4 (disruption, Null, transcript expression level) PMID:12723602; prr1delta (deletion, transcript expression level) PMID:11129048
- ras1 (GTPase Ras1): ras1delta (deletion, transcript expression level) PMID:8264618; ras1delta (deletion, transcript expression level) PMID:2300054
- rcd1 (CCR4-NOT complex subunit Rcd1): rcd1delta (deletion, transcript expression level) PMID:9447985
- reb1 (RNA polymerase I transcription termination factor/ RNA polymerase II transcription factor Reb1): reb1delta (deletion, transcript expression level) PMID:21118960
- rhn1 (RNA polymerase II transcription termination factor): rhn1delta (deletion, transcript expression level) PMID:22912768
- rpb1 (DNA-directed RNA polymerase II subunit Rpb1): rpb1-CTD-S2A (amino_acid_mutation, Not assayed or wild type, transcript expression level) PMID:20605454
- rst2 (DNA-binding transcription factor, glucose starvation sensing, Rst2): rst2delta (deletion, transcript expression level) PMID:10982411; rst2delta (deletion, transcript expression level) PMID:11739717
- sme2 (ncRNA): sme2-3' (partial_nucleotide_deletion, Not assayed or wild type, transcript expression level) PMID:24920274
- spk1 (MAP kinase Spk1): spk1delta (deletion, transcript expression level) PMID:8264618; spk1delta (deletion, transcript expression level) PMID:8196631
- spt8 (SAGA complex subunit Spt8): spt8delta (deletion, transcript expression level) PMID:19056896
- srw1 (substrate-specific mitotic G1 APC coactivator Srw1/Ste9): srw1-MutPste9 (nucleotide_mutation, Not assayed or wild type, transcript expression level) PMID:21118960
- ssp2 (AMP-activated serine/threonine-protein kinase catalytic subunit Ssp2): ssp2delta (deletion, transcript expression level) PMID:22375066; ssp2delta (deletion, transcript expression level) PMID:29079657
- ste11 (DNA-binding transcription factor Ste11): ste11-D5'-UTR (partial_nucleotide_deletion, Not assayed or wild type, transcript expression level) PMID:20605454; ste11-TR1-box (nucleotide_mutation, Not assayed or wild type, transcript expression level) PMID:10982411; ste11-Mb2 (nucleotide_mutation, Not assayed or wild type, transcript expression level) PMID:10982411; 6 more
- ste20 (target of rapamycin complex 2 subunit ste20): ste20-3 (unknown, Not assayed or wild type, Northern assay) PMID:10467002; ste20delta (deletion, Northern assay) PMID:10467002
- ste6 (RasGEF Ste6): ste6delta (deletion, transcript expression level) PMID:8264618
- sty1 (mitogen-activated protein kinase Sty1): sty1delta (deletion, transcript expression level) PMID:8824587; sty1delta (deletion, transcript expression level) PMID:8557102; sty1delta (deletion, transcript expression level) PMID:15448137
- tor1 (TORC2 serine/threonine protein kinase Tor1): tor1delta (deletion, transcript expression level) PMID:21307597; tor1delta (deletion, transcript expression level) PMID:18235227; tor1delta (deletion, transcript expression level) PMID:29079657
- tor2 (TORC1 serine/threonine protein kinase Tor2): tor2+ (wild_type, Overexpression, transcript expression level) PMID:17046992; tor2+ (wild_type, Overexpression, quantitative PCR) PMID:28041796; tor2+ (wild_type, Overexpression, transcript expression level) PMID:20634885
- tsc1 (Rheb GAP, hamartin Tsc1): tsc1delta (deletion, transcript expression level) PMID:16624901
- tsc2 (Rheb GAP, tuberin Tsc2): tsc2delta (deletion, transcript expression level) PMID:23813957; tsc2delta (deletion, transcript expression level) PMID:16624901; tsc2delta (deletion, quantitative PCR) PMID:28041796; 1 more
- wis1 (mitogen-activated protein kinase kinase Wis1): wis1delta (deletion, transcript expression level) PMID:9135083; wis1delta (deletion, transcript expression level) PMID:8824587
- zfs1 (zinc finger protein): zfs1delta (deletion, transcript expression level) PMID:8534915

Further genes annotated to more specific terms (6):
- gpa2 (heterotrimeric G protein alpha-2 subunit Gpa2)
- lsg1 (Lsk1 complex gamma subunit lsg1)
- mat1-Mc (M-specific transcription factor Mc)
- mat2-Pi (silenced P-specific polypeptide Pi)
- pac2 (cAMP-independent regulatory protein Pac2)
- rhb1 (Rheb GTPase Rhb1)
